Organism: Rattus norvegicus
Source: Gene Ontology annotations
Aspect: biological process
Evidence codes: IEA electronic annotation

Genes annotated directly (1):
- Dnmt3b (DNA methyltransferase 3 beta): involved in, IEA

Further genes annotated to more specific terms (18):
C1h19orf84 Ddx4 Dnmt3a Dnmt3c Dnmt3l Fkbp6 Mael Mov10l1 Piwil1 Piwil2 Piwil4 Spin1 Spocd1 Tdrd1 Tdrd12 Tdrd5 Tdrd9 Tex15

GO term: piRNA-mediated heterochromatin formation
The formation of heterochromatin into a heterochromatin domain, enriched in histone H3 methylated on lysine 9 (H3K9me), by a process mediated by a Piwi-associated RNA (piRNA).
Identifier: GO:0140966
Synonyms: piRNA-directed heterochromatin formation; piwiRNA-directed heterochromatin formation
Parent terms: is a regulatory ncRNA-mediated heterochromatin formation
Child terms with annotated genes: transposable element silencing by piRNA-mediated heterochromatin formation (6); gene silencing by piRNA-directed DNA methylation (18)
